Restrictive behavior
Homo sapiens, Human Phenotype Ontology gene annotations

Behavior characterized by an abnormal limitation to a few interests and activities.

Identifier: HP:0000723
Synonyms: Restricted behavior; Restricted behaviour
Parent terms: is a Restricted or repetitive behaviors or interests

Genes with this phenotype in their diseases (18):
- CDKL5 (cyclin dependent kinase like 5): Atypical Rett syndrome (ORPHA:3095, frequent)
- CHMP2B (charged multivesicular body protein 2B): Behavioral variant of frontotemporal dementia (ORPHA:275864, very frequent)
- GABBR2 (gamma-aminobutyric acid type B receptor subunit 2): Atypical Rett syndrome (ORPHA:3095, frequent)
- GRN (granulin precursor): Behavioral variant of frontotemporal dementia (ORPHA:275864, very frequent)
- MAPT (microtubule associated protein tau): Behavioral variant of frontotemporal dementia (ORPHA:275864, very frequent)
- MECP2 (methyl-CpG binding protein 2): Atypical Rett syndrome (ORPHA:3095, frequent); autistic disorder (OMIM:300496)
- NLGN3 (neuroligin 3): autism, susceptibility to, X-linked 1 (OMIM:300425); autism (OMIM:209850)
- NLGN4X (neuroligin 4 X-linked): autism, susceptibility to, X-linked 2 (OMIM:300495); autism (OMIM:209850)
- NTNG1 (netrin G1): Atypical Rett syndrome (ORPHA:3095, frequent)
- PSEN1 (presenilin 1): Behavioral variant of frontotemporal dementia (ORPHA:275864, very frequent)
- SLC13A1 (solute carrier family 13 member 1): hyposulfatemia with skeletal dysplasia (OMIM:621654, 1/1)
- SMC1A (structural maintenance of chromosomes 1A): Atypical Rett syndrome (ORPHA:3095, frequent)
- SNRPN (small nuclear ribonucleoprotein polypeptide N): autism (OMIM:209850)
- SPTBN1 (spectrin beta, non-erythrocytic 1): developmental delay, impaired speech, and behavioral abnormalities (OMIM:619475, 1/29)
- SQSTM1 (sequestosome 1): Behavioral variant of frontotemporal dementia (ORPHA:275864, very frequent)
- TMEM106B (transmembrane protein 106B): Behavioral variant of frontotemporal dementia (ORPHA:275864, very frequent)
- TREM2 (triggering receptor expressed on myeloid cells 2): Behavioral variant of frontotemporal dementia (ORPHA:275864, very frequent)
- VCP (valosin containing protein): Behavioral variant of frontotemporal dementia (ORPHA:275864, very frequent)
